GO term: regulation of inflammatory response
Species: Rattus norvegicus
Database: Gene Ontology annotations
Description: Any process that modulates the frequency, rate or extent of the inflammatory response, the immediate defensive reaction (by vertebrate tissue) to infection or injury caused by chemical or physical agents.
Identifier: GO:0050727
Parent terms: is a regulation of defense response; is a regulation of response to external stimulus
Regulates: regulates inflammatory response
Child terms with annotated genes: regulation of acute inflammatory response (64); regulation of chronic inflammatory response (10); regulation of inflammatory response to antigenic stimulus (47); negative regulation of inflammatory response (212); positive regulation of inflammatory response (182); regulation of respiratory burst involved in inflammatory response (7); regulation of inflammatory response to wounding (14); regulation of neuroinflammatory response (38); regulation of histamine secretion by mast cell (4)
Aspect: biological process
Further genes annotated only to more specific terms: 366
Evidence codes: IBA biological aspect of ancestor; IEA electronic annotation; ISO sequence orthology; ISS sequence or structural similarity

Genes annotated directly (14):
- Pycard (PYD and CARD domain containing): acts upstream of or within, ISO | involved in, IEA; ISO
- Rela (RELA proto-oncogene, NF-kB subunit): acts upstream of or within, ISO | involved in, ISO
- Ggt1 (gamma-glutamyltransferase 1): involved in, IBA; IEA; ISO
- Sbno2 (strawberry notch homolog 2): involved in, IBA; IEA; ISO
- Spata2 (spermatogenesis associated 2): involved in, ISS; IBA; IEA; ISO
- Birc2 (baculoviral IAP repeat-containing 2): involved in, IEA
- Il12b (interleukin 12B): involved in, IEA
- Casp1 (caspase 1): acts upstream of or within, ISO | involved in, ISS; IBA; ISO
- Sema7a (semaphorin 7A (John Milton Hagen blood group)): involved in, IBA; IEA; ISO
- Nod2 (nucleotide-binding oligomerization domain containing 2): acts upstream of or within, ISO | involved in, IEA; ISO
- Nlrp6 (NLR family, pyrin domain containing 6): acts upstream of or within, ISO | involved in, ISS; IBA; ISO
- Ufl1 (Ufm1-specific ligase 1): involved in, ISS
- Gpsm3 (G-protein signaling modulator 3): involved in, IEA
- Ahsg (alpha-2-HS-glycoprotein): involved in, ISS; IBA; ISO

Genes annotated directly: acts upstream of or within, ISO (25):
Agt Bap1 Celf1 Chrna7 Dicer1 Drosha Duoxa1 Duoxa2 Esr1 Fanca Fancd2 Irf3 Mas1 Mcph1 Nfe2l1 Pglyrp2 Pmp22 Rictor Scgb1a1 Slc7a2 Sting1 Stk39 Tbc1d23 Tnf Trex1

Genes annotated directly: involved in, ISO (16):
Xcl1, Ager, Shpk, Tlr4, Usp18, Psma6, Brd4, Mir361, Lyn, Abhd12, Tnc, Lacc1, Casp4, Armh4, Letmd1, Nlrp1a

Genes annotated directly: involved in, IEA; ISO (14):
Ace2, Adamts12, Akna, Arel1, Bst1, Cma1, Fbxl2, Foxp1, Jak2, Lrrc19, Myd88, Pik3ap1, Tlr9, Tnfsf4

Genes annotated directly: involved in, IBA (9):
Nlrp10, Nlrp4b, Nlrp14, Nlrp4, Nlrp9, Nlrp4a, Grn, Nlrp2, Nlrp12

Genes annotated directly: acts upstream of or within, ISO | involved in, IBA (4):
Il1rl2, Bcl6, Il1r1, Nlrp3

Genes annotated directly: involved in, ISS; ISO (12):
- Alox15 (arachidonate 15-lipoxygenase)
- Alox5 (arachidonate 5-lipoxygenase)
- Anxa1 (annexin A1)
- Ccr2 (C-C motif chemokine receptor 2)
- Cyld (CYLD lysine 63 deubiquitinase)
- Daglb (diacylglycerol lipase, beta)
- Mgll (monoglyceride lipase)
- Nr1d2 (nuclear receptor subfamily 1, group D, member 2)
- Park7 (Parkinsonism associated deglycase)
- Ptges (prostaglandin E synthase)
- Setd6 (SET domain containing 6, protein lysine methyltransferase)
- Zbp1 (Z-DNA binding protein 1)
